mitochondrial short-chain enoyl-CoA hydratase 1 deficiency
Rattus norvegicus, Rat Genome Database disease ontology annotations

A mitochondrial metabolism disease characterized by a spectrum of phenotypes including delayed psychomotor development, neurodegeneration, increased lactic acid, brain lesions in the basal ganglia, and dystonia that has material basis in homozygous or compound heterozygous mutation in the ECHS1 gene on chromosome 10q26.3.

Identifier: DOID:0070540
Synonyms: ECHS1D; ECHS1-RELATED CONDITION; ECHS1-RELATED DISORDERS
Parent terms: is a autosomal recessive disease; is a lipid metabolism disorder; is a Leigh disease; is a amino acid metabolic disorder
Evidence codes: ISO sequence orthology; ISS sequence or structural similarity

Genes annotated directly (1):
- Echs1 (enoyl-CoA hydratase, short chain 1): ISO from OMIM; ISO from ClinVar PMID:16199547; ISS from MouseDO
